Organism: Homo sapiens
Source: Enrichr library PFOCR Pathways 2023
Set type: genes read from a pathway figure of a published paper
Resource: https://pfocr.wikipathways.org/

Genes (13):
- ATM (ATM serine/threonine kinase)
- BNIP3 (BCL2 interacting protein 3)
- CDK2 (cyclin dependent kinase 2)
- GH2 (growth hormone 2)
- GOPC (golgi associated PDZ and coiled-coil motif containing)
- INS (insulin)
- INS2
- KLF2 (KLF transcription factor 2)
- MDM2 (MDM2 proto-oncogene)
- NLK (nemo like kinase)
- PTEN (phosphatase and tensin homolog)
- SKP2 (S-phase kinase associated protein 2)
- STAT3 (signal transducer and activator of transcription 3)

Set: PMC6055056 F4
Study: PMC6055056
